Organism: Homo sapiens
Source: Harmonizome dataset HMDB Metabolites of Enzymes
Set type: metabolite
Association: protein-metabolite associations by manual literature curation
Measurement: association by literature curation

Genes (34):
APOA1 APOA4 APOA5 APOB APOC3 APOE CD36 CEL CES1 CETP CPT1A CPT1B CPT2 DGAT1 DGAT2 LIPA LIPC LIPE LIPF LIPG LPL MGLL MOGAT1 MOGAT2 MOGAT3
MTTP P4HB PLB1 PNLIP PNLIPRP1 PNLIPRP2 PNPLA3 PNPLA4 SLC27A1

Gene list: TG(14:1(9Z)/18:3(6Z,9Z,12Z)/18:3(6Z,9Z,12Z))
Link: http://www.hmdb.ca/metabolites/HMDB48101
